PORCN
Homo sapiens, Harmonizome dataset Pathway Commons Protein-Protein Interactions

porcupine homolog (Drosophila). This gene belongs to the evolutionarily conserved porcupine (Porc) gene family. Genes of the porcupine family encode endoplasmic reticulum proteins with multiple transmembrane domains. Porcupine proteins are involved in the processing of Wnt (wingless and int homologue) proteins. Disruption of this gene is associated with focal dermal hypoplasia, and the encoded protein has been implicated in cancer. Multiple alternatively spliced transcript variants encoding distinct isoforms have been observed. [provided by RefSeq, Aug 2013] (NCBI Entrez Gene Database, 64840)

Link: http://www.ncbi.nlm.nih.gov/gene/64840
Set type: interacting protein
Association: protein-protein associations from low-throughput or high-throughput protein-protein interaction data
Measurement: association by data aggregation

Genes (19):
- WNT2B (Wnt family member 2B)
- WNT16 (Wnt family member 16)
- WNT6 (Wnt family member 6)
- WNT5B (Wnt family member 5B)
- WNT11 (Wnt family member 11)
- WNT10B (Wnt family member 10B)
- WNT7B (Wnt family member 7B)
- WNT5A (Wnt family member 5A)
- WNT1 (Wnt family member 1)
- WNT3 (Wnt family member 3)
- WNT8A (Wnt family member 8A)
- WNT8B (Wnt family member 8B)
- WNT2 (Wnt family member 2)
- WNT7A (Wnt family member 7A)
- WNT4 (Wnt family member 4)
- WNT9B (Wnt family member 9B)
- WNT10A (Wnt family member 10A)
- WNT9A (Wnt family member 9A)
- WNT3A (Wnt family member 3A)
